Phenotype: SDS sensitive dauer
Species: Caenorhabditis elegans
Database: WormBase phenotype annotations
Description: Any variation that decreases the ability of dauer larva to tolerate the exposure to sodium dodecyl sulfate (a detergent) compared to control.
Identifier: WBPhenotype:0000309
Parent terms: is a dauer resistance to harsh conditions variant; is a chemical hypersensitive

Genes whose perturbation gives this phenotype (14):
- daf-13: (allele) WB:WBVar00088562
- daf-15 (Raptor N-terminal CASPase-like domain-containing protein): (allele) WBPaper00001035
- daf-9 (3-ketosteroid oxygenase;Cytochrome P450): (allele) WBPaper00001035
- lgg-1 (Protein lgg-1): (RNAi) WBPaper00036347
- lgg-2 (Protein lgg;Protein lgg-2): (RNAi) WBPaper00036347
- nhr-23 (Nuclear hormone receptor family member nhr-23): (RNAi) WBPaper00006412
- nhr-25 (Nuclear hormone receptor family member nhr-25): (RNAi) WBPaper00006412
- nhr-41 (Nuclear Hormone Receptor family;Nuclear hormone receptor E75;Nuclear receptor): (RNAi) WBPaper00006412
- nhr-85 (Nuclear hormone receptor family member nhr-85): (RNAi) WBPaper00006412
- srf-10: (allele) WBPaper00001280
- srf-3 (UDP-galactose/UDP-N-acetylglucosamine transporter srf-3): (allele) WBPaper00001280; (allele) WBPaper00001576
- srf-4: (allele) WBPaper00001576
- srf-8: (allele) WBPaper00001576
- srf-9: (allele) WBPaper00001576
